Organism: Arabidopsis thaliana
Source: Gene Ontology annotations
Aspect: molecular function
Evidence codes: IEA electronic annotation

Genes annotated directly (1):
- KDTA: enables, IEA

GO term: Kdo transferase activity
Catalysis of the reactions: (KDO)-lipid IVA + CMP-3-deoxy-D-manno-octulosonate = KDO2-lipid IVA + CMP, and lipid IVA + CMP-3-deoxy-D-manno-octulosonate = (KDO)-lipid IVA + CMP.
Identifier: GO:0043842
Synonyms: 3-deoxy-D-manno-octulosonic-acid transferase activity
Parent terms: is a glycosyltransferase activity
